hsa-miR-1295a
Homo sapiens, ENCORI (starBase), predicted sites supported by Argonaute CLIP-seq

Targets (460):
ABCC5, ABI2, AC011511.4, AC068946.2, ACACA, ACADVL, ACSL6, ACVR1B, ADA2, ADCK2, ADIPOR2, AEN, AFAP1, AFF1, AIDA, AJUBA, AKTIP, AL135905.2, ALDH1A2, ANKRD52, ANO7, AP2M1, ARF4, ARSJ, ASAP1,
ATG13, ATG9A, ATP11C, ATP6V1A, ATP6V1D, ATP6V1E1, ATXN7L3B, B3GLCT, B4GALT1, BAIAP2L1, BAZ2B, BCL2L11, BEGAIN, BET1L, BHLHE40, BICRA, BLMH, BRPF3, BSN, BTBD1, BTRC, BUB3, C1orf216, CADM2, CASC3,
CASP2, CASP7, CAV2, CBFA2T2, CBX5, CBX6, CCDC120, CCDC28A, CCDC97, CCNG2, CCNJ, CDC50A, CELF2, CEMIP2, CEP350, CGN, CHAF1A, CHML, CHMP7, CKAP5, CLEC16A, CLNS1A, CNOT1, CNRIP1, CNTN2,
COA7, COL12A1, COTL1, CPD, CPEB2, CPT1A, CREBZF, CRKL, CRTC2, CSNK1G1, CSRNP2, CSRNP3, CTDSP2, CTSA, CUX1, CWF19L1, CYB561D2, CYP51A1, DCTN4, DCUN1D4, DDB1, DDHD1, DDN, DENND11, DERL1,
DIAPH1, DIDO1, DIO2, DKC1, DNAJB2, DNAJB5, DOP1A, DPH1, DPYSL2, DR1, DUSP3, DYRK1A, EGFR, EIF4EBP2, ELL2, ELOVL5, ELP5, EML1, EMP2, ENAH, ENC1, ENGASE, EPAS1, EPB41, ERC1,
FAM107A, FAM168B, FAM47E-STBD1, FAM8A1, FAR1, FAT3, FCHO2, FEM1B, FHOD1, FMN2, FMNL3, FRMD4A, FTSJ3, GAPDH, GCLM, GINS1, GK5, GLCCI1, GLMP, GM2A, GNAS, GOLM1, GREM1, GRHL2, GRHPR,
GRPEL2, GSPT1, GUCD1, HADHA, HCCS, HCN1, HIF3A, HMOX1, HNRNPA0, HOOK1, HOXA9, HSPB8, HSPBP1, HTR2A, IGF2BP1, ING5, IP6K1, IQCE, ITCH, ITGA3, ITGA4, JCAD, KDM4A, KDSR, KIF11,
KIF4A, KIRREL1, KLF16, KLHDC2, KLHL18, LAMTOR1, LBR, LDB3, LRATD1, LRRC58, LRRFIP2, MALT1, MAP3K21, MASP1, MATCAP2, MAZ, MBTPS2, MDM2, ME2, MED28, MEF2D, MEGF9, MGAT1, MGAT5, MLXIP,
MMACHC, MMRN2, MPHOSPH9, MRFAP1, MRPS25, MRTFA, MSN, MTCH1, MTMR4, MXD4, MYORG, NAP1L1, NAP1L4, NBN, NCAPH2, NDST1, NECTIN1, NFIB, NKX3-1, NME6, NOC2L, NPHP3, NPNT, NRCAM, NSD2,
NT5C3B, NUDT19, NUP188, NUP50, NUP58, OCRL, OSBPL1A, OVCA2, OXSR1, PACSIN2, PAFAH1B1, PAG1, PALS1, PDGFC, PDK4, PDPK1, PEA15, PEAR1, PEX11B, PGK1, PGR, PHACTR2, PHC2, PHLDA3, PI4KB,
PIAS3, PIKFYVE, PKMYT1, PLAG1, PLEKHA8, PLEKHJ1, PLXNA1, PLXNA2, PLXND1, PMAIP1, PNMA2, PNRC2, POFUT1, POLDIP3, POLR1A, POLR3K, PPFIBP1, PRDX2, PRMT6, PROSER3, PRSS23, PSMD10, PTAR1, PTP4A1, PTPN1,
PTPN11, QDPR, QKI, QRICH1, QSOX1, QTRT2, RAB21, RAB27A, RAB28, RAB2A, RAB3GAP1, RAB5B, RAB6B, RANBP2, RAP1B, RAPGEF2, RAPGEF6, RARA, RASGRP1, RAVER1, RBBP6, RBFOX2, RBM33, RBSN, RCC2,
RDH10, RETSAT, RHOB, RHOF, RMND5A, RNF125, RNF166, RNF213, RNF44, RNMT, ROBO1, RPA1, RPL35, RPL37A, RREB1, RRP15, RSAD1, RXRA, SASH1, SCRN1, SEC23A, SEC61A1, SEC62, SEPHS1, SEPTIN11,
SEPTIN8, SETD4, SGPP1, SGSH, SH3GLB2, SH3PXD2A, SIGMAR1, SIN3A, SKI, SLC25A1, SLC25A44, SLC35E1, SLC38A1, SLC39A14, SLC5A3, SLC6A4, SLC7A11, SLC7A2, SLC7A5, SLMAP, SMARCD1, SMARCD2, SMG5, SMNDC1, SMOC1,
SMPD1, SNAP23, SNRPB, SNTB2, SNX27, SNX30, SOWAHC, SOX11, SPATA18, SPOCK1, SPOPL, SPRYD7, SPTBN2, SRM, SRP72, SRPRA, SRSF6, SSR3, SSRP1, ST3GAL4, STAT5B, STBD1, STC1, STK38, STRN3,
STX16, SUFU, SUSD6, SYNJ2BP, SYNM, TACC1, TAF8, TAGLN2, TBC1D24, TBC1D25, TBL1XR1, TCEAL5, TCF7, TENT5A, TFDP1, TFE3, TFF1, THEM6, THY1, TIMP2, TIRAP, TJP1, TM9SF2, TMBIM6, TMED10,
TMED5, TMEM178B, TMEM184B, TMEM185A, TMEM245, TMEM268, TMEM64, TNKS, TOLLIP, TOMM40L, TPD52, TPD52L2, TRAM2, TRIM33, TRMT61A, TSC1, TSC22D3, TSKU, TUSC2, TXN2, TXNRD1, UBAP1, UBE2L3, UBFD1, UBR4,
UCK1, UGGT1, UHMK1, UHRF1, ULK3, UQCC1, USP31, USP32, VAT1, VMA21, VMP1, VPS51, WDR48, WDR72, WDTC1, XRN1, YPEL3, YRDC, YWHAB, ZBTB34, ZBTB4, ZBTB41, ZDHHC20, ZDHHC5, ZEB2,
ZMAT2, ZMIZ1, ZNF106, ZNF275, ZNF362, ZNF385A, ZNF512B, ZNF571, ZNF609, ZNF740
